Set: NFIL3 human tf ARCHS4 coexpression
Species: Homo sapiens
Database: Enrichr library ARCHS4 TFs Coexp
Set type: genes whose expression correlates most with the named gene across public RNA-seq samples
Resource: http://amp.pharm.mssm.edu/archs4

Genes (299):
KLF4, AHR, CLEC7A, HK3, RNF19B, ZSCAN16, IL1R2, CLEC12A, TREM1, RARA, ATG16L2, NCF1C, WDR19, TLR4, DNTT, GNA13, PTGS2, ZRANB1, CXCL8, ADAM8, RGS17P1, LITAF, COX6A1P3, FCN1, ULK4P2,
FCAR, NFAM1, PGBD4P1, CARD8, GBP2, RPS4XP20, PLEK, RPS3AP40, ACSL1, GMIP, RP11-111F5.2, RASSF5, CPPED1, RIN3, ARHGAP30, PPP1R18, RP4-603I14.3, CSF2RB, OR52K3P, LILRB3, ITPRIP, CSGALNACT2, NPIPB1P, FBRS, SPOPL,
MYADM, RGS2, ADGRE5, RBMS1, NFKBIZ, CXCR1, PHC2, CFP, RP11-640M9.4, SLC12A6, SNRK, GAB2, CASP4, WASHC2C, TGFB1, TMEM71, PHF12, ETS2, S100A8, NLRP3, IL17RA, LILRA2, C8orf44-SGK3, ADGRG3, PTPRE,
PRMT2IP, PCNX1, PLBD1, MKLN1, MMP25, CHST15, TNFRSF10C, AC080125.1, VNN2, AP000925.2, MYO1F, ARRB2, FGR, TLR8, BCL3, SATB1, RP11-537I16.2, TTC7A, HCAR3, SIRPB2, CTD-2522E6.4, HCAR2, FOSL2, P2RY13, TLR2,
LTB4R, ABHD15, TAB2, TMEM183A, FPR2, CEBPD, DCAF5, CXCR2, RFX8, MLLT10P2, IRF2BP2, GDI2P2, RP11-151H2.3, BCL6, OSCAR, CD302, ARHGAP4, SNX18, ARAP1, SLC39A9, EPHB6, HLX, ZNF717, NCF1B, ZNF726,
MXD1, IL6R, DISC1, TRIM25, SLC11A1, PDK4, ICAM3, RASA2, AC125232.1, SUOX, SBNO2, C1orf162, ULK4P3, RP2, NCF1, MEGF9, AC006994.1, JAML, SPESP1, DENND5A, NCF2, ADGRE3, SGMS1, CYLD, ITGAX,
PER1, RASGRP4, NAMPTP1, APOBEC3A, MYO5BP2, LIPN, AQP9, GPR150, KDM6B, AC092106.1, SRGN, FMNL1, ITGAM, N4BP1, EMB, SMAP2, CEACAM3, RNF103, NAMPT, SPI1, KLF13, LYN, CTSS, CYTH4, ASXL2,
TUT7, SMAD7, BCL2A1, C5AR1, SAP25, ZDHHC18, SH3BP2, RFX6, IL1R1, TLR1, IRAK3, THEMIS2, CD300LB, PRAM1, ZMIZ1, GSTA9P, NOD2, ARHGAP27, TPP1, SMG7, LYZ, PGLYRP1, KHNYN, CSRNP1, MBD2,
AOAH, TASL, BNIP3P25, GLT1D1, RP11-359M6.2, CLEC4D, VASP, CEBPB, HBP1, RP11-206L10.2, IL3RA, PPP1R15B, NBEAL2, PMFBP1, MTF1, NLRC4, SIGLEC14, MAP3K8, NCF4, ZNF416, FCGR3B, RETN, WAS, ADGRE1, LCP2,
RASSF2, OPRL1, RP1-229K20.5, IFT70B, SIGLEC5, DENND3, PPP1R3D, ADGRE2, RNF149, RELT, FRG2DP, XPO6, MLLT10P1, SIGLEC9, PLCB2, MCL1, MAPK14, ZCCHC2, DOCK2, FNBP4, AP000797.2, CCR1, FPR1, MAPKAPK2, RPL34P21,
DYSF, FUT4, ADAM1A, P2RX1, NADK, C19orf38, SIRPB1, RP11-430C7.2, STON1-GTF2A1L, AP5B1, CMTM6, VSIR, MED13L, LILRA6, MNDA, TET2, NF1P10, DUSP8P5, TRBV15, RPH3AL, STX11, EVI2B, TRIB1, APAF1, EIF4A1P12,
ARMH3, RPL12P28, RAB37, SLK, LRRC63, CNTNAP3P1, PROK2, FGD3, BMF, OSM, ANKRD16, HCK, PIK3AP1, APBB1IP, ZNF615, FFAR2, AC018755.18, S100A9, MACROH2A1, TMEM127, BST1, ZNF257, ZC3H12A, ALOX5
